Organism: Homo sapiens
Source: Probes & Drugs

Targets (10):
- CYP2C9 (cytochrome P450 family 2 subfamily C member 9): biochemical pActivity 5.5
- LEF: biochemical pActivity 4.5
- PPO4: biochemical pActivity 4.09
- CYP2D6 (cytochrome P450 family 2 subfamily D member 6 (gene/pseudogene)): biochemical pActivity 4.5
- PPO1: biochemical pActivity 4.09
- CYP2C19 (cytochrome P450 family 2 subfamily C member 19): biochemical pActivity 6.0
- PPO2: biochemical pActivity 4.09
- PPO3: biochemical pActivity 4.09
- ACHE (acetylcholinesterase (Yt blood group)): biochemical pActivity 8.19
- CYP3A4 (cytochrome P450 family 3 subfamily A member 4): biochemical pActivity 4.9

Compound: GLABRANIN
